# abnormal myocardial fiber morphology

Organism: Mus musculus (genes given as human orthologs)
Source: Harmonizome dataset MPO Gene-Phenotype Associations
Set type: phenotype
Association: gene-phenotype associations from phenotyping studies of knockout mice
Measurement: association by various assays depending on phenotype

any structural anomaly of the terminally differentiated, non-proliferative, cardiac muscle fibers, the multinucleated muscle cells of the heart (Mammalian Phenotype Ontology, MP_0000278)

Genes (128):
- MFSD8 (major facilitator superfamily domain containing 8)
- IGHMBP2 (immunoglobulin mu DNA binding protein 2)
- ACADVL (acyl-CoA dehydrogenase very long chain)
- HEXIM1 (HEXIM P-TEFb complex subunit 1)
- LAMA4 (laminin subunit alpha 4)
- CTNNA3 (catenin alpha 3)
- RBM20 (RNA binding motif protein 20)
- HADHB (hydroxyacyl-CoA dehydrogenase trifunctional multienzyme complex subunit beta)
- CDH2 (cadherin 2)
- VAV3 (vav guanine nucleotide exchange factor 3)
- PTPN11 (protein tyrosine phosphatase non-receptor type 11)
- TGFBR3 (transforming growth factor beta receptor 3)
- MYOZ2 (myozenin 2)
- DMD (dystrophin)
- VEGFA (vascular endothelial growth factor A)
- ABCA5 (ATP binding cassette subfamily A member 5)
- DTNA (dystrobrevin alpha)
- TERC (telomerase RNA component)
- AGTR2 (angiotensin II receptor type 2)
- MYLK3 (myosin light chain kinase 3)
- CYBB (cytochrome b-245 beta chain)
- IDUA (alpha-L-iduronidase)
- LEPR (leptin receptor)
- SCN5A (sodium voltage-gated channel alpha subunit 5)
- LTBP4 (latent transforming growth factor beta binding protein 4)
- SIRT7 (sirtuin 7)
- CAV1 (caveolin 1)
- ACKR3 (atypical chemokine receptor 3)
- PLEC (plectin)
- TRPM2 (transient receptor potential cation channel subfamily M member 2)
- EPO (erythropoietin)
- FOXM1 (forkhead box M1)
- MYL7 (myosin light chain 7)
- CSRP3 (cysteine and glycine rich protein 3)
- AKAP12 (A-kinase anchoring protein 12)
- NGF (nerve growth factor)
- MT-CO1 (mitochondrially encoded cytochrome c oxidase I)
- KRAS (KRas proto-oncogene, GTPase)
- BCL6 (BCL6 transcription repressor)
- JPH2 (junctophilin 2)
- PEPD (peptidase D)
- TK2 (thymidine kinase 2)
- ITPA (inosine triphosphatase)
- MYH10 (myosin heavy chain 10)
- HOPX (HOP homeobox)
- CASQ2 (calsequestrin 2)
- CHD2 (chromodomain helicase DNA binding protein 2)
- TRIM54 (tripartite motif containing 54)
- AKT1 (AKT serine/threonine kinase 1)
- KLF15 (KLF transcription factor 15)
- ABL1 (ABL proto-oncogene 1, non-receptor tyrosine kinase)
- PNPLA2 (patatin like domain 2, triacylglycerol lipase)
- NPPB (natriuretic peptide B)
- TREX1 (three prime repair exonuclease 1)
- LEP (leptin)
- SOD2 (superoxide dismutase 2)
- CALR (calreticulin)
- PLA2G4A (phospholipase A2 group IVA)
- CXADR (CXADR cell adhesion molecule)
- NEK6 (NIMA related kinase 6)
- BCAR1 (BCAR1 scaffold protein, Cas family member)
- CDKN1B (cyclin dependent kinase inhibitor 1B)
- DES (desmin)
- ATE1 (arginyltransferase 1)
- CACNA1C (calcium voltage-gated channel subunit alpha1 C)
- XIRP1 (xin actin binding repeat containing 1)
- SLC6A6 (solute carrier family 6 member 6)
- RAF1 (Raf-1 proto-oncogene, serine/threonine kinase)
- TAB1 (TGF-beta activated kinase 1 (MAP3K7) binding protein 1)
- UBE4B (ubiquitination factor E4B)
- HIF3A (hypoxia inducible factor 3 subunit alpha)
- GAA (alpha glucosidase)
- SOS1 (SOS Ras/Rac guanine nucleotide exchange factor 1)
- HSD17B7 (hydroxysteroid 17-beta dehydrogenase 7)
- MAP1S (microtubule associated protein 1S)
- MYBPC3 (myosin binding protein C3)
- ESR2 (estrogen receptor 2)
- VAV2 (vav guanine nucleotide exchange factor 2)
- DNM1L (dynamin 1L)
- PIK3CG (phosphatidylinositol-4,5-bisphosphate 3-kinase catalytic subunit gamma)
- PHIP (PHIP subunit of CUL4-Ring ligase complex)
- ACTC1 (actin alpha cardiac muscle 1)
- MYH6 (myosin heavy chain 6)
- MYL2 (myosin light chain 2)
- CLU (clusterin)
- LMNA (lamin A/C)
- SLC8A1 (solute carrier family 8 member A1)
- CAV3 (caveolin 3)
- RPS6KA2 (ribosomal protein S6 kinase A2)
- VCL (vinculin)
- CACNA1H (calcium voltage-gated channel subunit alpha1 H)
- XIRP2 (xin actin binding repeat containing 2)
- JARID2 (jumonji and AT-rich interaction domain containing 2)
- CYP11B1 (cytochrome P450 family 11 subfamily B member 1)
- MRTFA (myocardin related transcription factor A)
- ACADM (acyl-CoA dehydrogenase medium chain)
- PTCD2 (pentatricopeptide repeat domain 2)
- MPZL3 (myelin protein zero like 3)
- MED30 (mediator complex subunit 30)
- SCN8A (sodium voltage-gated channel alpha subunit 8)
- FGFR1 (fibroblast growth factor receptor 1)
- ADAM17 (ADAM metallopeptidase domain 17)
- PPARA (peroxisome proliferator activated receptor alpha)
- MARVELD2 (MARVEL domain containing 2)
- SPTBN1 (spectrin beta, non-erythrocytic 1)
- TNNT2 (troponin T2, cardiac type)
- PPARG (peroxisome proliferator activated receptor gamma)
- TNNI3 (troponin I3, cardiac type)
- BIN1 (bridging integrator 1)
- BAG3 (BAG cochaperone 3)
- JUP (junction plakoglobin)
- VPS54 (VPS54 subunit of GARP complex)
- TTN (titin)
- GATA5 (GATA binding protein 5)
- EMD (emerin)
- ASL (argininosuccinate lyase)
- TMOD1 (tropomodulin 1)
- SGPL1 (sphingosine-1-phosphate lyase 1)
- POLG (DNA polymerase gamma, catalytic subunit)
- CPAP (centrosome assembly and centriole elongation protein)
- RYR2 (ryanodine receptor 2)
- CSRP2 (cysteine and glycine rich protein 2)
- HEY2 (hes related family bHLH transcription factor with YRPW motif 2)
- MYO18B (myosin XVIIIB)
- FXR1 (FMR1 autosomal homolog 1)
- IER3 (immediate early response 3)
- LARGE1 (LARGE xylosyl- and glucuronyltransferase 1)
- HBEGF (heparin binding EGF like growth factor)

Link: http://www.informatics.jax.org/searches/Phat.cgi?id=MP:0000278
